SHROOM3 (Homo sapiens): relations recorded in curated interaction databases

SHROOM3 interacts with AFDN (BioGRID) [PMID 34079125]; AQP7 (IntAct) [PMID 27832861]; ARL10 (BioGRID) [PMID 35844135]; ARL16 (BioGRID) [PMID 35844135]; ATG16L1 (BioGRID) [PMID 37689310]; BICD1 (BioGRID) [PMID 28718761]; BTF3 (BioGRID) [PMID 33644029]; CCDC14 (BioGRID) [PMID 34079125]; CDC5L (IntAct/BioGRID) [PMID 20467437]; CDH1 (BioGRID) [PMID 25468996]; CDK2 (IntAct/BioGRID) [PMID 25852190]; CEP135 (BioGRID) [PMID 34079125]; CFTR (IntAct) [PMID 31324722]; CRY1 (IntAct) [PMID 23133559]; CTNNB1 (BioGRID) [PMID 34079125]; DDX39B (BioGRID) [PMID 32989256]; DNAJA3 (BioGRID) [PMID 33957083]; DNAJB14 (BioGRID) [PMID 33957083]; DNAJC11 (BioGRID) [PMID 33957083]; DTX2 (BioGRID) [PMID 35198878]; DYNLL1 (HPRD) [PMID 14760703]; ESR1 (IntAct/BioGRID) [PMID 31527615]; ESR2 (IntAct/BioGRID) [PMID 21182203, 29509190]; FBXO45 (BioGRID) [PMID 33961781]; FOXO1 (BioGRID) [PMID 36964488].
SHROOM3 interacts with HECTD1 (BioGRID) [PMID 33961781]; HNRNPL (BioGRID) [PMID 28611215]; ILK (IntAct/BioGRID) [PMID 25852190]; KIF14 (BioGRID) [PMID 31586073]; KIF20A (BioGRID) [PMID 31586073]; MAGI1 (IntAct) [PMID 28514442]; MAPT (IntAct) [PMID 35063084]; MYC (BioGRID) [PMID 35013218]; MYCN (BioGRID) [PMID 35013218]; MYH9 (IntAct/BioGRID) [PMID 26496610]; MYO6 (IntAct/BioGRID) [PMID 29467281]; OBSL1 (BioGRID) [PMID 31343991]; PABPC1 (IntAct) [PMID 26496610]; PARD3 (BioGRID) [PMID 34079125]; PINK1 (BioGRID) [PMID 31300519]; PKHD1 (BioGRID) [PMID 34079125]; PSMD14 (BioGRID) [PMID 30745168]; PTEN (BioGRID) [PMID 30631154, 37839992]; RAB32 (IntAct/BioGRID) [PMID 26496610]; RHOB (BioGRID) [PMID 31871319, 34079125]; RNF11 (BioGRID) [PMID 31985874]; RPS6KA2 (IntAct/BioGRID) [PMID 25852190]; RPS6KB2 (BioGRID) [PMID 25324306]; SAAL1 (BioGRID) [PMID 22939629]; SAR1B (BioGRID) [PMID 35844135].
SHROOM3 interacts with SEC61B (BioGRID) [PMID 34079125]; SFN (IntAct/BioGRID) [PMID 15778465, 36931259]; SIK2 (IntAct/BioGRID) [PMID 25852190]; SNW1 (IntAct/BioGRID) [PMID 20467437]; SPSB4 (BioGRID) [PMID 33961781]; SYNE3 (BioGRID) [PMID 34079125]; TEX101 (IntAct/BioGRID) [PMID 30097533]; TOP3B (BioGRID) [PMID 35748872]; TRIM25 (BioGRID) [PMID 29117863]; TUBA1A (BioGRID) [PMID 34079125]; UBTD1 (BioGRID) [PMID 24211586]; VASP (IntAct/BioGRID) [PMID 34079125, 35044719]; VIRMA (BioGRID) [PMID 29507755]; YWHAB (IntAct/BioGRID) [PMID 24255178, 28514442, 33961781, 35271311, 36931259]; YWHAE (IntAct/BioGRID) [PMID 35271311, 36931259]; YWHAG (IntAct/BioGRID) [PMID 28514442, 33961781, 35271311, 36931259]; YWHAH (IntAct/BioGRID) [PMID 28514442, 33961781, 35271311, 36931259]; YWHAQ (IntAct/BioGRID) [PMID 28514442, 33961781, 36931259]; YWHAZ (IntAct/BioGRID) [PMID 28514442, 36931259]; ZC3H18 (BioGRID) [PMID 29298432]; ZYX (BioGRID) [PMID 34079125].